PMC4289395-12885 2014 5134 MOESM6 ESM.xlsx-UP-Unnamed 1
Homo sapiens, Enrichr library Rummagene signatures

Study: PMC4289395
Set type: gene sets mined from supplementary tables of open-access papers
Resource: https://rummagene.com/

Labelled up (18):
AOX1 CDSN DNAJB4 FKBP1A FKBP1C GRIN3B IL6R NABP1 PRB1 PRB2 PRB3 PRB4 PRH1 PRH2 RALYL RASD1 ZDHHC11 ZDHHC11B
